# embryonic foregut morphogenesis

Organism: Xenopus laevis
Source: Gene Ontology annotations
Aspect: biological process
Evidence codes: IMP mutant phenotype

The process in which the anatomical structures of the foregut are generated and organized, during the embryonic phase.

Genes annotated directly (3):
- dnm2.L (dynamin 2 L homeolog): acts upstream of or within, IMP PMID:40412385 | involved in, IMP PMID:40412385
- rab11a.L (RAB11A, member RAS oncogene family L homeolog): acts upstream of or within, IMP PMID:40412385 | involved in, IMP PMID:40412385
- sfrp5.L (secreted frizzled-related protein 5 L homeolog): acts upstream of or within, IMP PMID:18981481

Identifier: GO:0048617
Parent terms: is a embryonic morphogenesis; part of foregut morphogenesis
